progesterone receptor signaling pathway (GO:0050847)
Homo sapiens, miEAA, GO Annotations indirect mature

microRNAs (359):
hsa-let-7b-5p, hsa-miR-1-3p, hsa-miR-101-3p, hsa-miR-106a-5p, hsa-miR-106b-5p, hsa-miR-10a-3p, hsa-miR-1184, hsa-miR-1200, hsa-miR-1206, hsa-miR-122-5p, hsa-miR-1229-3p, hsa-miR-124-3p, hsa-miR-1244, hsa-miR-1249-5p, hsa-miR-1252-5p, hsa-miR-1255a, hsa-miR-1255b-5p, hsa-miR-126-3p, hsa-miR-1268a, hsa-miR-1268b, hsa-miR-129-5p, hsa-miR-1301-3p, hsa-miR-1307-3p, hsa-miR-130a-3p, hsa-miR-130b-3p,
hsa-miR-132-3p, hsa-miR-1343-3p, hsa-miR-135a-5p, hsa-miR-138-2-3p, hsa-miR-138-5p, hsa-miR-141-3p, hsa-miR-142-5p, hsa-miR-143-3p, hsa-miR-143-5p, hsa-miR-1468-3p, hsa-miR-1470, hsa-miR-154-3p, hsa-miR-15a-5p, hsa-miR-15b-5p, hsa-miR-16-5p, hsa-miR-17-5p, hsa-miR-181a-5p, hsa-miR-181b-2-3p, hsa-miR-181b-3p, hsa-miR-185-3p, hsa-miR-188-3p, hsa-miR-18b-3p, hsa-miR-1908-5p, hsa-miR-192-3p, hsa-miR-195-5p,
hsa-miR-196a-5p, hsa-miR-196b-5p, hsa-miR-197-3p, hsa-miR-199a-3p, hsa-miR-19a-3p, hsa-miR-19b-3p, hsa-miR-200a-3p, hsa-miR-203a-3p, hsa-miR-205-5p, hsa-miR-206, hsa-miR-20a-5p, hsa-miR-20b-5p, hsa-miR-21-5p, hsa-miR-2110, hsa-miR-2114-5p, hsa-miR-214-3p, hsa-miR-216b-3p, hsa-miR-216b-5p, hsa-miR-22-3p, hsa-miR-23b-3p, hsa-miR-24-3p, hsa-miR-2467-3p, hsa-miR-26a-5p, hsa-miR-26b-5p, hsa-miR-27a-3p,
hsa-miR-27b-3p, hsa-miR-28-5p, hsa-miR-298, hsa-miR-301a-3p, hsa-miR-301b-3p, hsa-miR-30a-5p, hsa-miR-30b-5p, hsa-miR-30c-5p, hsa-miR-31-5p, hsa-miR-3120-3p, hsa-miR-3121-3p, hsa-miR-3125, hsa-miR-3135b, hsa-miR-3146, hsa-miR-3150a-3p, hsa-miR-3150b-3p, hsa-miR-3157-3p, hsa-miR-3157-5p, hsa-miR-3159, hsa-miR-3183, hsa-miR-3202, hsa-miR-320a-3p, hsa-miR-324-5p, hsa-miR-329-3p, hsa-miR-331-3p,
hsa-miR-335-5p, hsa-miR-33a-5p, hsa-miR-33b-5p, hsa-miR-342-3p, hsa-miR-34a-5p, hsa-miR-3529-3p, hsa-miR-3605-5p, hsa-miR-3609, hsa-miR-361-5p, hsa-miR-3613-3p, hsa-miR-3614-3p, hsa-miR-3616-5p, hsa-miR-3646, hsa-miR-3652, hsa-miR-3661, hsa-miR-3666, hsa-miR-3689d, hsa-miR-369-3p, hsa-miR-371b-3p, hsa-miR-374a-5p, hsa-miR-374b-5p, hsa-miR-375-3p, hsa-miR-377-3p, hsa-miR-378a-3p, hsa-miR-383-5p,
hsa-miR-3916, hsa-miR-3927-3p, hsa-miR-3927-5p, hsa-miR-3936, hsa-miR-423-5p, hsa-miR-424-3p, hsa-miR-4252, hsa-miR-4253, hsa-miR-4254, hsa-miR-4261, hsa-miR-4271, hsa-miR-4272, hsa-miR-4279, hsa-miR-4286, hsa-miR-4287, hsa-miR-4295, hsa-miR-4297, hsa-miR-4301, hsa-miR-4324, hsa-miR-4420, hsa-miR-4430, hsa-miR-4433a-3p, hsa-miR-4433a-5p, hsa-miR-4433b-5p, hsa-miR-4435,
hsa-miR-4436a, hsa-miR-4438, hsa-miR-4468, hsa-miR-4469, hsa-miR-4476, hsa-miR-4480, hsa-miR-4490, hsa-miR-449b-3p, hsa-miR-449c-3p, hsa-miR-450a-2-3p, hsa-miR-4510, hsa-miR-4514, hsa-miR-451a, hsa-miR-4530, hsa-miR-4533, hsa-miR-454-3p, hsa-miR-454-5p, hsa-miR-455-3p, hsa-miR-4638-5p, hsa-miR-4639-3p, hsa-miR-4639-5p, hsa-miR-4643, hsa-miR-4660, hsa-miR-4667-3p, hsa-miR-4675,
hsa-miR-4685-3p, hsa-miR-4689, hsa-miR-4691-3p, hsa-miR-4691-5p, hsa-miR-4692, hsa-miR-4695-3p, hsa-miR-4703-3p, hsa-miR-4708-5p, hsa-miR-4723-3p, hsa-miR-4725-3p, hsa-miR-4729, hsa-miR-4741, hsa-miR-4747-5p, hsa-miR-4761-3p, hsa-miR-4768-3p, hsa-miR-4770, hsa-miR-4772-5p, hsa-miR-4784, hsa-miR-4795-5p, hsa-miR-4796-3p, hsa-miR-484, hsa-miR-487a-3p, hsa-miR-494-3p, hsa-miR-498-5p, hsa-miR-499a-3p,
hsa-miR-499b-3p, hsa-miR-5000-3p, hsa-miR-5000-5p, hsa-miR-5003-5p, hsa-miR-5007-3p, hsa-miR-504-3p, hsa-miR-5047, hsa-miR-506-3p, hsa-miR-507, hsa-miR-509-3p, hsa-miR-513a-5p, hsa-miR-513b-3p, hsa-miR-5190, hsa-miR-5196-5p, hsa-miR-519a-3p, hsa-miR-519b-3p, hsa-miR-519c-3p, hsa-miR-519d-3p, hsa-miR-526b-3p, hsa-miR-541-5p, hsa-miR-544b, hsa-miR-548a-5p, hsa-miR-548ab, hsa-miR-548ad-5p, hsa-miR-548ae-5p,
hsa-miR-548ah-5p, hsa-miR-548ak, hsa-miR-548am-5p, hsa-miR-548ap-5p, hsa-miR-548aq-5p, hsa-miR-548ar-5p, hsa-miR-548as-5p, hsa-miR-548au-5p, hsa-miR-548av-5p, hsa-miR-548ay-5p, hsa-miR-548b-5p, hsa-miR-548bb-5p, hsa-miR-548c-5p, hsa-miR-548d-5p, hsa-miR-548h-5p, hsa-miR-548i, hsa-miR-548j-5p, hsa-miR-548k, hsa-miR-548l, hsa-miR-548o-5p, hsa-miR-548p, hsa-miR-548w, hsa-miR-548y, hsa-miR-550a-3p, hsa-miR-557,
hsa-miR-5581-5p, hsa-miR-559, hsa-miR-5590-3p, hsa-miR-5692a, hsa-miR-5692b, hsa-miR-5692c, hsa-miR-5693, hsa-miR-5698, hsa-miR-573, hsa-miR-584-5p, hsa-miR-585-3p, hsa-miR-590-3p, hsa-miR-603, hsa-miR-6085, hsa-miR-6088, hsa-miR-6127, hsa-miR-6129, hsa-miR-613, hsa-miR-6130, hsa-miR-6133, hsa-miR-6134, hsa-miR-615-3p, hsa-miR-619-3p, hsa-miR-630, hsa-miR-631,
hsa-miR-634, hsa-miR-6499-3p, hsa-miR-6510-5p, hsa-miR-6512-3p, hsa-miR-6515-5p, hsa-miR-660-3p, hsa-miR-663a, hsa-miR-668-3p, hsa-miR-6716-5p, hsa-miR-6720-5p, hsa-miR-6734-3p, hsa-miR-6739-3p, hsa-miR-6741-3p, hsa-miR-6760-5p, hsa-miR-6763-5p, hsa-miR-6769b-3p, hsa-miR-6773-3p, hsa-miR-6777-3p, hsa-miR-6780b-5p, hsa-miR-6783-3p, hsa-miR-6786-3p, hsa-miR-6787-5p, hsa-miR-6789-3p, hsa-miR-6791-3p, hsa-miR-6792-3p,
hsa-miR-6797-5p, hsa-miR-6808-3p, hsa-miR-6810-5p, hsa-miR-6813-5p, hsa-miR-6815-5p, hsa-miR-6817-3p, hsa-miR-6829-3p, hsa-miR-6829-5p, hsa-miR-6831-5p, hsa-miR-6834-3p, hsa-miR-6844, hsa-miR-6845-3p, hsa-miR-6846-3p, hsa-miR-6846-5p, hsa-miR-6848-5p, hsa-miR-6849-3p, hsa-miR-6851-5p, hsa-miR-6853-3p, hsa-miR-6853-5p, hsa-miR-6857-5p, hsa-miR-6858-5p, hsa-miR-6859-3p, hsa-miR-6859-5p, hsa-miR-6862-5p, hsa-miR-6865-5p,
hsa-miR-6867-3p, hsa-miR-6869-5p, hsa-miR-6873-3p, hsa-miR-6873-5p, hsa-miR-6876-5p, hsa-miR-6878-5p, hsa-miR-6883-3p, hsa-miR-6888-5p, hsa-miR-6894-5p, hsa-miR-7110-3p, hsa-miR-7111-3p, hsa-miR-7113-3p, hsa-miR-7154-3p, hsa-miR-744-5p, hsa-miR-7515, hsa-miR-765, hsa-miR-766-3p, hsa-miR-766-5p, hsa-miR-769-5p, hsa-miR-7847-3p, hsa-miR-7973, hsa-miR-8054, hsa-miR-8064, hsa-miR-8066, hsa-miR-8086,
hsa-miR-8485, hsa-miR-877-3p, hsa-miR-877-5p, hsa-miR-9-3p, hsa-miR-922, hsa-miR-92b-3p, hsa-miR-93-5p, hsa-miR-944, hsa-miR-9500
